Phenotype: lipid homeostasis
Species: Danio rerio
Database: ZFIN single-gene phenotypes, by affected structure or process
Description: Any process involved in the maintenance of an internal steady state of lipid within an organism or cell.
Identifier: GO:0055088
Parent terms: is a chemical homeostasis
Child terms with annotated genes: sterol homeostasis (3)
Aspect: biological process

Genes whose perturbation gives this phenotype (3):
- fis1 (fission, mitochondrial 1): (disrupted) WT + MO2-fis1 ZDB-PUB-160809-10; (disrupted) WT + MO1-fis1 ZDB-PUB-160809-10
- hsd17b4 (hydroxysteroid 17-beta dehydrogenase 4): (disrupted) WT + MO1-hsd17b4 ZDB-PUB-160812-13
- nr1h3 (nuclear receptor subfamily 1, group H, member 3): (disrupted) WT + MO1-nr1h3 ZDB-PUB-131205-6

Further genes annotated to more specific terms (3):
amfra ldlra trappc11
